acylglycerol o-acyltransferase activity
Homo sapiens, Harmonizome dataset GO Molecular Function Annotations 2015

Catalysis of the transfer of an acyl group to an oxygen atom on the acylglycerol molecule. (Gene Ontology, GO_0016411)

Link: http://amigo.geneontology.org/amigo/term/GO:0016411
Set type: molecular function

Genes (17):
AGPAT3, DGAT1, MOGAT3, MOGAT2, PNPLA3, GPAT4, AGPAT4, AGPAT1, MBOAT2, ABHD5, LCLAT1, AGPAT2, MOGAT1, DGAT2, GPAT3, LPCAT2, AGPAT5
